Organism: Homo sapiens
Source: Enrichr library GWAS Catalog 2025
Set type: genes mapped to variants associated with a trait
Resource: https://www.ebi.ac.uk/gwas

Genes (9):
FUT8 IGH DERL3 IKZF1 MGAT3 ST6GAL1 SMARCB1 TAB1 SYNGR1

Gene set: IGG MONOGALACTOSYLATION PHENOTYPES (MULTIVARIATE ANALYSIS)
